GO term: palmitoyl-CoA ligase activity
Species: Candidozyma auris
Database: Gene Ontology annotations
Description: Catalysis of the reaction: ATP + palmitic acid + CoA = AMP + diphosphate + palmitoyl-CoA.
Identifier: GO:0090433
Synonyms: palmitoyl-CoA synthetase activity
Parent terms: is a long-chain fatty acid-CoA ligase activity
Aspect: molecular function
Evidence codes: IEA electronic annotation

Genes annotated directly (1):
- B9J08_002763: enables, IEA
